Organism: Mus musculus
Source: DoRothEA, low-confidence levels D and E
Confidence scale: A (highest, curated) to E (lowest, predicted from motifs or co-expression)

Confidence D, negative mode of regulation (15):
- Klk1 (kallikrein 1)
- Klk1b1 (kallikrein 1-related peptidase b1)
- Klk1b11 (kallikrein 1-related peptidase b11)
- Klk1b16 (kallikrein 1-related peptidase b16)
- Klk1b21 (kallikrein 1-related peptidase b21)
- Klk1b22 (kallikrein 1-related peptidase b22)
- Klk1b24 (kallikrein 1-related peptidase b24)
- Klk1b26 (kallikrein 1-related petidase b26)
- Klk1b27 (kallikrein 1-related peptidase b27)
- Klk1b3 (kallikrein 1-related peptidase b3)
- Klk1b4 (kallikrein 1-related pepidase b4)
- Klk1b5 (kallikrein 1-related peptidase b5)
- Klk1b8 (kallikrein 1-related peptidase b8)
- Klk1b9 (kallikrein 1-related peptidase b9)
- Runx2 (runt related transcription factor 2)

Transcription factor: Trps1 (transcriptional repressor GATA binding 1)
